Organism: Mus musculus
Source: miEAA, miRTarBase mature

microRNAs (13):
mmu-miR-1187, mmu-miR-1198-5p, mmu-miR-466a-5p, mmu-miR-466d-5p, mmu-miR-466e-5p, mmu-miR-466f-3p, mmu-miR-466i-5p, mmu-miR-466k, mmu-miR-466l-5p, mmu-miR-466p-5p, mmu-miR-467f, mmu-miR-511-3p, mmu-miR-669f-3p

microRNA set: Drp2
